# facial nerve development

Organism: Danio rerio
Source: FishEnrichr library Phenotype GeneRIF Predicted zscore
Set type: genes predicted for the term from their co-expression with genes already linked to it

Genes (77):
ajuba, akap12b, akt2, alcamb, amotl2a, arf1, aspm, cd2ap, cemip2, cers2b, chd7, col18a1a, csad, ctcf, ctnna1, ctnnb2, cxadr, dag1, dld, dock1, dvl2, enc3, ephb4a, ephb4b, fbn3,
fgfr1a, flii, foxa3, frem1b, fzd7a, fzd7b, gata6, gfpt1, gli1, gli2a, gli2b, gpc4, greb1, gspt1l, hcfc1a, heatr1, hmcn2, igf2bp1, ism1, kdm6ba, krt8, lama1, lamb1a, lfng, met,
mttp, myh9a, ncaph, net1, notch3, nucleolin, panx1a, pard6gb, ptch2, racgap1, rad21a, rarab, rock2a, ror2, sall4, sec31a, smarca4a, smarcc1a, smo, sulf1, tjp3, tnpo2a, uhrf1, vangl2, vclb,
wnt5b, yap1
